Relations of Homo sapiens SNAPC2 in curated interaction databases, through Pathway Commons

SNAPC2 interacts with ANKRD36B (BioGRID) [PMID 33961781]; MBD1 (IntAct/BioGRID) [PMID 21653829]; SNAPC1 (IntAct/BioGRID) [PMID 8524284, 26186194, 28514442, 33961781]; SNAPC3 (BioGRID) [PMID 8524284]; SNAPC4 (BIND/BioGRID/HPRD) [PMID 8524284, 9418884, 11056176, 33961781]; TBP (DIP/BioGRID/HPRD) [PMID 8524284, 8633057]; XPO1 (BioGRID) [PMID 26673895].
SNAPC2 is in a complex with SNAPC1 (CORUM) [PMID 11056176]; SNAPC3 (CORUM) [PMID 11056176]; SNAPC4 (CORUM) [PMID 11056176]; SNAPC5 (CORUM) [PMID 11056176].